GO term: regulation of lipoprotein metabolic process
Species: Homo sapiens
Database: Gene Ontology annotations
Description: Any process that modulates the frequency, rate or extent of the chemical reactions and pathways involving lipoproteins, any conjugated, water-soluble protein in which the nonprotein group consists of a lipid or lipids.
Identifier: GO:0050746
Synonyms: regulation of lipoprotein metabolism
Parent terms: is a regulation of protein metabolic process
Regulates: regulates lipoprotein metabolic process
Child terms with annotated genes: regulation of lipoprotein oxidation (2); positive regulation of lipoprotein metabolic process (4); negative regulation of lipoprotein metabolic process (4); regulation of protein lipidation (10)
Aspect: biological process
Evidence codes: IBA biological aspect of ancestor; IEA electronic annotation; IMP mutant phenotype

Genes annotated directly (2):
- DGAT2 (diacylglycerol O-acyltransferase 2): involved in, IEA
- ANGPTL8 (angiopoietin like 8): acts upstream of or within, IMP PMID:23150577 | involved in, IBA; IEA

Further genes annotated to more specific terms (14):
APOD ATG101 ATG13 HHATL ITGAV ITGB3 LEP PIK3C3 RAB3GAP1 RAB3GAP2 RABL3 RB1CC1 SVIP ULK1
